RAD51D
Homo sapiens, miEAA, miRTarBase mature

microRNAs (9):
- hsa-miR-26b-5p
- hsa-miR-302c-3p
- hsa-miR-324-5p
- hsa-miR-509-3p
- hsa-miR-520f-3p
- hsa-miR-550b-2-5p
- hsa-miR-5587-5p
- hsa-miR-615-3p
- hsa-miR-636
